Organism: Homo sapiens
Source: miEAA, NPInter mature

microRNAs (2):
- hsa-miR-185-3p
- hsa-miR-532-3p

microRNA set: NONHSAG052174
